Organism: Gallus gallus
Source: Gene Ontology annotations
Aspect: cellular component
Evidence codes: IBA biological aspect of ancestor; IEA electronic annotation

Genes annotated directly (1):
- MED20: part of, IEA; IBA

Genes annotated directly: part of, IBA; IEA (7):
MED14, MED15, MED17, MED18, MED26, MED4, MED9

Genes annotated directly: part of, IEA (8):
MED29, MED1, MED22, MED27, MED28, MED7, MED24, MED16

GO term: core mediator complex
A protein complex that interacts with the carboxy-terminal domain of the largest subunit of RNA polymerase II and plays an active role in transducing the signal from a transcription factor to the transcriptional machinery. The core mediator complex has a stimulatory effect on basal transcription, and contains most of the same subdomains as the larger form of mediator complex -- a head domain comprising proteins known in Saccharomyces as Srb2, -4, and -5, Med6, -8, and -11, and Rox3 proteins; a middle domain comprising Med1, -4, and -7, Nut1 and -2, Cse2, Rgr1, Soh1, and Srb7 proteins; and a tail consisting of Gal11p, Med2p, Pgd1p, and Sin4p -- but lacks the regulatory subcomplex comprising Ssn2, -3, and -8, and Srb8 proteins. Metazoan core mediator complexes have similar modular structures and include homologs of yeast Srb and Med proteins.
Identifier: GO:0070847
Synonyms: C mediator complex; S mediator complex
Parent terms: is a RNA polymerase II transcription regulator complex
